Disease: X-linked female restricted facial dysmorphism-short stature-choanal atresia-intellectual disability
Species: Homo sapiens
Database: GenCC gene-disease validity submissions
Identifier: MONDO:0018821

Genes (1):
- USP9X (ubiquitin specific peptidase 9 X-linked): supportive (x-linked, Orphanet) PMID:26833328
